ACF complex
Caenorhabditis elegans, Gene Ontology annotations

An ISWI complex that contains an ATPase subunit of the ISWI family (SNF2H in mammals, Isw2 in S. cerevisiae), an ACF1 homolog, and generally no other subunits, though Xenopus is an exception with a third non-conserved subunit. ACF plays roles in regulation of RNA polymerase II transcription and in DNA replication and repair.

Identifier: GO:0016590
Synonyms: ATP-utilizing chromatin assembly and remodeling factor complex
Parent terms: is a ISWI-type complex
Aspect: cellular component
Evidence codes: ISS sequence or structural similarity

Genes annotated directly (1):
- athp-2 (Bromodomain adjacent to zinc finger domain protein 1A): part of, ISS
